Organism: Homo sapiens
Source: Harmonizome dataset COSMIC Cell Line Gene Mutation Profiles
Set type: cell line
Association: gene-cell line associations by mutation of gene in cell line
Measurement: gene mutation by data aggregation

Genes (293):
ACAD9, ACKR1, ACSM1, ACTN2, ACTR5, ADAMTS20, ADAMTSL2, ADCY7, ADGRD1, ADGRG6, ADRB2, AHNAK2, ALDH8A1, ALS2, ALS2CL, AMIGO3, ANKRD30B, ANKRD36, ANKZF1, ARAP1, ARAP2, ARFGEF3, ARHGAP35, ARID1A, ARID3B,
ARRB1, ASPM, ATP9A, ATPSCKMT, BCHE, BCKDK, BCOR, BEST1, BLTP1, BOD1L1, BPIFC, BRD2, BRWD1, BSCL2, CACNG5, CALCOCO1, CASR, CATSPERT, CCDC144A, CCDC40, CDC20B, CDH23, CEMIP, CEP350, CEP70,
CFAP65, CHMP1A, CLCN2, CLEC12A, COG4, COG5, COL18A1, COL4A3, CPXM1, CRHR2, CRY1, CSMD1, CUL2, CWC27, CYP2C18, DAP3, DCAF5, DDOST, DDX56, DDX60, DENND2B, DEPDC7, DGKZ, DIAPH3, DNAH11,
DNM3, DSCAM, DSP, EIF3B, EIF3H, EMC2, EML5, EP400, ERCC5, ERCC6L, ERMP1, ESYT3, EXOSC2, FAM117B, FASTKD5, FBLN2, FBXO24, FCGBP, FHAD1, FLG, FREM2, FRMD4A, GABRE, GBP7, GIMAP7,
GJB3, GPATCH8, GPR31, GPR45, GSPT1, HAL, HERC2, HERC5, HLA-C, HRAS, HRNR, IARS1, IFNA10, IFNA4, IFNE, IGSF23, IL18RAP, INTS6, IRAK2, ITGB1, KALRN, KCNQ4, KDM4A, KIAA1549, KIAA1671,
KIAA2013, KIF20B, KIF3B, KIFC3, KLK1, KMT2C, KRT16, KRTAP1-3, KRTAP10-2, KRTAP10-3, KRTAP10-7, KRTCAP2, LBP, LMF1, LMNA, LMTK1, LPO, LRRC55, LUZP2, MAPK13, MAPK8IP3, MARK2, MARS2, MEGF8, MEP1A,
MMP9, MPP4, MRPS35, MTA1, MTMR8, MTOR, MUC12, MUC4, MYBPHL, MYH7, MYO5A, MYOF, NARS1, NCR3LG1, NID1, NLRP4, NMRAL1, NR1D2, NR1H2, NRXN3, OBSCN, OR4A15, OR56A1, ORC1, PAMR1,
PBXIP1, PCDHB10, PCDHB7, PCDHGA4, PCK1, PCSK4, PDE3A, PHC1P1, PHC3, PHF12, PHF20, PIAS3, PKD1, PLXNB1, POLQ, POLR3E, POTEC, POU2F3, PPEF2, PRB2, PRKCE, PRR14L, PRUNE2, PTPRF, PTPRM,
RAB23, RAD51AP1, RALGDS, RBM12, RNASE10, RNF111, RNF17, RNF187, RSPH1, RTN3, SCAF1, SCGB1A1, SCML1, SDK1, SEC14L3, SEMA5A, SETD2, SEZ6, SEZ6L2, SH3BP4, SI, SIN3A, SIRT2, SLC13A5, SLC22A1,
SLC25A27, SLC29A4, SLC2A11, SLC35H1, SLC4A1, SMARCAL1, SPACA7, SPATA18, SPDEF, SPEF2, SPTBN4, SRP19, SURF4, SYCP2L, SYNE1, TAF6L, TANC1, TCERG1, TCHP, TCP1, TEC, TELO2, TENM2, TFB2M, THPO,
TLL1, TMEM151A, TMEM52, TMEM59L, TNS3, TOM1L2, TOMM40L, TP53, TRDMT1, TRIP12, TSPOAP1, TTC14, TTC38, TTLL3, TTN, TUT7, UBE3C, UBLCP1, UCKL1, UNC13D, VWA5A, VWF, WASH4P, WDFY4, WDR24,
WNK4, WWP2, XKR6, XPO1, ZBTB10, ZBTB3, ZFHX2, ZFP57, ZGPAT, ZNF331, ZNF362, ZNF445, ZNF488, ZNF512B, ZNF555, ZNF729, ZSCAN18, ZSWIM8

Gene set: ES1
